# actin filament network formation

Organism: Rattus norvegicus
Source: Gene Ontology annotations
Aspect: biological process
Evidence codes: IBA biological aspect of ancestor; IEA electronic annotation; IMP mutant phenotype; ISO sequence orthology

The assembly of a network of actin filaments; actin filaments on different axes and with differing orientations are crosslinked together to form a mesh of filaments.

Genes annotated directly (9):
- Fhod3 (formin homology 2 domain containing 3): acts upstream of or within, ISO
- Spire2 (spire-type actin nucleation factor 2): involved in, IBA
- Spire1 (spire-type actin nucleation factor 1): involved in, IBA
- Arpc5 (actin related protein 2/3 complex, subunit 5): involved in, IMP PMID:21281821
- Cobl (cordon-bleu WH2 repeat protein): involved in, IBA; ISO
- Carmil1 (capping protein regulator and myosin 1 linker 1): involved in, IEA; ISO
- Pls3 (plastin 3): involved in, IBA
- Bloc1s6 (biogenesis of lysosomal organelles complex 1 subunit 6): involved in, IEA
- Dnm2 (dynamin 2): involved in, IMP PMID:24710573

Genes annotated directly: involved in, ISO (5):
Actn1, Carmil2, Ilk, Lims1, Parva

Identifier: GO:0051639
Synonyms: actin gel biosynthesis; actin gel formation
Parent terms: is a actin filament organization
